Organism: Homo sapiens
Source: miEAA, miRWalk Pathways mature

microRNAs (28):
- hsa-let-7b-5p
- hsa-let-7f-1-3p
- hsa-miR-1-3p
- hsa-miR-1229-3p
- hsa-miR-124-3p
- hsa-miR-151a-3p
- hsa-miR-152-3p
- hsa-miR-155-5p
- hsa-miR-15b-5p
- hsa-miR-16-5p
- hsa-miR-186-5p
- hsa-miR-192-5p
- hsa-miR-193b-3p
- hsa-miR-215-5p
- hsa-miR-26b-5p
- hsa-miR-29a-3p
- hsa-miR-29c-3p
- hsa-miR-320a-3p
- hsa-miR-331-3p
- hsa-miR-339-5p
- hsa-miR-421
- hsa-miR-484
- hsa-miR-615-3p
- hsa-miR-877-3p
- hsa-miR-877-5p
- hsa-miR-92a-3p
- hsa-miR-98-5p
- hsa-miR-99a-5p

microRNA set: hsa00062 Fatty acid elongation in mitochondria
